# SJRH30

Organism: Homo sapiens
Source: Harmonizome dataset CCLE Cell Line Gene Expression Profiles
Set type: cell line
Association: gene-cell line associations by differential expression of gene across cell lines
Measurement: gene expression by microarray

disease: rhabdomyosarcoma (muscle primary) (Cell Line Ontology, CLO_0009030)

High expression (566):
NTN5, CCDC40, ARHGEF25, FOXS1, FUT2BP, MGC12916, PITX3, PGM5, ATP1A2, OGFOD3, TFAP2E, RGMA, LOC388942, DMRTA2, NCKAP5L, STAC3, CTDSP2, OPRD1, LOC100507520, DIS3L, STRA6, RAI1, TSSK1B, CRMA, MYOD1,
TRAV24, ORMDL1, ZBTB39, FITM1, SLC26A10P, SLF2, QRICH2, CA3, GBX2, CAPN6, AGTR2, LINC00545, HEYL, CDH15, SMTNL1, RIPPLY1, SMYD1, MGC15885, ATP2A1, LZTS2, PITPNM3, ATP23, CCDC3, SHMT2, NR2E3,
GLI1, WDFY3, MAPRE1, OSGEPL1, BTRC, TMEM97, EIF4E2, NUDT14, INPP5E, PKDCC, COX10, CYP27B1, GP6, MAPK7, IGF2-AS, GPSM1, EDN3, LOC400548, SPSB4, CELA2A, CAV3, LINC01587, SPOCK3, ERVW-1, SOX8,
CELA2B, PEG3-AS1, DELEC1, HHIP, MBD6, CDK4, TSHZ3, CHRNG, FLCN, LOC284648, PARM1, NCOA1, TOP3A, SKP2, MYOG, SMCR5, C1QTNF2, ZNF207, SNAI1, ACTR1A, NUP188, MGC2889, TSPAN9, CHRNA1, CHRND,
SGCA, LHX4, FGF8, RYR3, KRTAP4-4, MED9, NRTN, DTX3, RAPSN, ASNSD1, TMEM201, KANK4, MAN1C1, VASH2, LRRC10B, SDK2, FGFR4, HNRNPR, AGAP2, CENPO, GBF1, AKAP10, KIAA1614, ELAC2, MDFI,
OVOL3, TSFM, LSM14B, MEG3, NOS1, CSRP3, DES, TMEM252, DCX, SPG7, GAS1, DRC3, NUP93, PITX2, METTL1, SLC8A3, XRN1, JAKMIP2, EEF1AKMT3, CSRNP2, IGSF5, MARS1, MARCHF9, NKAIN1, FAM110A,
ACTC1, TTN, C1orf94, RBP1, NRIP2, MUSK, OSTM1-AS1, SRL, CYYR1, LOC644135, ALG13, AVIL, MCHR1, NANOS1, OS9, TMEM11, MAMSTR, CDK8, TNNI1, BIRC5, PRR5, SNORD114-3, PGF, NELFCD, TCF7L1,
ILKAP, SPATA31H1, COL2A1, CCDC8, USP22, KLHL29, TBCD, C4orf54, BMP5, HAMP, GJD4, SYNPO2L, DMAC2, TSPAN31, GPR153, POU4F1, KIFC1, FBL, SMARCD3, ATOH8, FAM229B, OLIG2, LEFTY1, CEP131, PEG3,
LMTK1, CLEC14A, MSTN, STATH, DIDO1, LOC100506844, FOXP2, CSNK1D, ZC3H15, UBE2C, LUZP2, NTF3, LBX1, NUSAP1, MRAP2, SIGLEC11, SORCS1, CBX2, HYMAI, ZIM2, SRPK3, HIF1AN, KCNQ1OT1, TNNT2, LOC90784,
PCBP4, KIF26A, GID4, AAR2, DYNC1LI2, DICER1, WSCD1, DISP1, PDLIM3, KCNC1, C1orf105, MAPK15, NES, AGBL5, VMO1, CECR2, NAB2, SLC29A4, DGCR8, PLCG1, EIF4A3, HSPB7, SCARA5, NELL1, PGK2,
ENGASE, ARHGAP33, MEGF10, WDCP, PMS1, AGXT, GNAS, FAM221B, ZNF362, PRTG, RUNX2, ITPK1-AS1, BPIFB4, SDC3, LOC100506530, OR11A1, YTHDF1, DUSP13B, CUL3, CCT7, TRIR, HIBCH, C1QTNF3, TEX26-AS1, ZNF771,
KLHDC10, USP47, FZD8, FKBP1B, CMTM2, ALK, TNNT1, NXPH4, ALKBH5, RPL23AP32, CENPE, RTN2, DDX23, ARMH3, PIPOX, MED22, PP12719, AHDC1, MN1, PREX2, ALPK3, HDX, COPS3, OTUD3, C7,
TIPIN, RPRML, TNFRSF4, GTF2IRD1, FASN, KLHL11, CCNI, CLCN5, CA5BP1, LYG2, CCNB2, SCN4A, KLHL41, SPAG5, CSTF1, NPM3, CPA5, PPP4R1L, USP46, APOBEC2, TIMM10, PSRC1, AURKA, ATPAF2, NUP85,
PPP4R4, FCGBP, ZSWIM7, DNAH17, ANAPC2, ADAM30, SARDH, FRMPD1, COL14A1, PTRHD1, GHR, COL9A1, CCND2, PIP4K2C, CCNA2, FNDC5, EYA2, WDR75, NAV2, CIP2A, MEOX1, WNT3, SLC7A3, BRD3, FUS,
RARA, PANK4, PTGER1, HDAC11, ARMCX5-GPRASP2, PRDM12, ARL16, ZDHHC22, LOC100129617, RPL38, NPPC, FBXO10, OR10H2, PABPC5, UBTD2, MAGEB4, PALM2AKAP2, ZCCHC24, POMT2, ZNF77, COMMD1, GATM, ABAT, TACR3, NDUFA11,
LIN7A, VIPR2, THAP3, ELMOD1, ADGRG4, MAGEL2, PPP6R2, TSPAN3, UBE2J2, UPF3B, CCDC184, PRKACA, PKDREJ, NARF, GPS1, SEPTIN2, ABCB11, TEPSIN, PRDM5, SPECC1, WDFY3-AS2, TROAP, IL17RD, ZNF629, DNAJC11,
ARRB1, RMST, HNRNPA3, SNTG1, ADORA1, FAM186A, C19orf47, UGT3A1, CKM, PLAAT1, MTNAP1, TRAJ41, NDUFAF8, DMRT2, SIX2, SLC16A10, PCGF3, DMD, TTYH2, LOC100506974, TNPO2, SSU72, NCAPH2, HRH2, COX7A2L,
MCRIP1, SPART-AS1, PTCH1, PPRC1, CNOT9, INKA2, MPIG6B, SMCR8, ISCA1, B3GALT5-AS1, ASIC5, NHLH1, ZSCAN20, DRG2, C10orf71, MYL4, OR2H2, TSTD2, CDR1, LOC401442, MEDAG, HGFAC, PCA3, SHD, FOXO1,
SEL1L2, TRAJ28, PNLIP, GTSE1, NDUFA1, KIF4A, ZC3H11A, DTYMK, C1QTNF1, CDC42, ADGRA3, MYCN, ANK2, LPAR4, ETV2, ARSF, FOXO4, SMPX, NEB, MYL6B, SPEM2, NOL9, MYL10, U2AF1, DBH,
ESR2, APBB1, ARMCX2, SEMA6B, BDH2, PDHA1, CDCA4, OR1I1, TMX4, MORC2-AS1, ACVR2B, SLC19A4P, TSGA10IP, ADORA2A-AS1, TEX55, PHF13, SPATA22, MVB12B, MSRB2, LOC100507654, PRPSAP2, DZIP3, PTH1R, SFRP5, NDUFB7,
FN3KRP, RNF113A, SRRT, SH3TC1, MIR99AHG, RRM2, PRRC2B, MEST, NCOR1, NUP54, PROK1, SRSF4, CHRD, LOC100128653, NCBP1, TRIM45, SAPCD2, PKNOX1, ZNF624, LOC200772, PCDHGC3, PAX3, CCL19, ZNF354C, TBX15,
ADCY2, HS3ST3B1, CALCR, PIMREG, PSTPIP1, PCP4, CES5A, RGSL1, DDIAS, GTF3C1, WIZ, CHST8, FGGY, SOHLH1, TPPP3, DDX27, LINC00471, MYLK4, ZNHIT3, LINC00092, ARMCX5, CARHSP1, RPL11, JAM3, LGI2,
MFAP4, MAGEB1, IMPG1, MIR17HG, CUEDC2, PDLIM4, ASS1, RNPS1, RNF121, CPZ, PAICS, IFT52, RANBP1, TLX3, TMEM190, DNAH10

Low expression (259):
HLA-C, NKX2-1, GCLM, OR2J3, TM7SF3, TRIM14, FAM199X, G2E3, RGS10, TRDV3, FUCA1, TSLIG3C, CCPG1, MIF4GD, IRF2, MFSD8, CBR1, KHNYN, TRIM25, HLA-F, HLA-A, TMEM185B, HDDC3, ATP6AP2, HLA-B,
SMIM14, SELENOF, DALRD3, SARAF, GCLC, PPP3CC, ZC3HAV1, STK17A, DDX59, DDRGK1, ACAP2, HLA-J, TMED10, RIOK3, NIPAL3, KLHL26, STAM2, SPAG1, CREBL2, DENND3, NEBL, DTWD2, BLOC1S3, ARRDC1, PHF11,
SLITRK3, CDC73, LOC100507389, GNPTAB, SMIM29, SLC33A1, RNF213, AARS1, ALCAM, TMF1, TRPA1, PDCD6, KRT37, PNPO, RCSD1, NCOA7, NEK7, SLC50A1, TMEM68, ATOSA, CDIPT, SDHAF4, NCEH1, ZBTB41, LOC100506497,
PARP14, RHBDD1, PAK6-AS1, ZFAND2A, LHPP, SLC39A11, CARMIL1, PPP1R2, SPTA1, TRAPPC8, ATP6V1C1, RBKS, SLC2A11, RNF13, ANKRA2, MAGEA8, GPIHBP1, SEMA4B, CNPPD1, LRRC20, LOC100506679, BCL2L1, FBXO28, HNRNPF, RAB5A,
TNKS2, LRRC8D, THOC7, EXOC3, PSEN1, AGA, TMEM219, C6orf89, KLF11, PLPP6, NAXE, CHMP2A, IL22RA1, SSR1, SLC67A1, KIFC2, SLC22A1, GOLM2, DUSP18, ATP6V1H, ABR, LPP, FAM91A1, SEC11C, DNAL4,
DNAJC27-AS1, ERAP1, BBS2, CTBS, CLPTM1L, TAP1, FBXO8, EDEM3, STT3A, TOP6BL, GATB, PGAP2, SLC17A5, NCOA4, SLC25A43, SIGIRR, KRTCAP2, ARPC5, MVP, TXNRD1, SP110, TMEM87B, IL10RB, SIRT5, IRS4,
TVP23A, P4HTM, BTBD8, DYNLT3, VPS4B, ZNF839, SLC39A4, GM2A, TOR1AIP2, PPBPP2, C1QC, YIF1A, MSMO1, IDH1-AS1, NUDT7, NMRAL1, BEST3, KCTD13, CCDC127, TBC1D26, CAMTA2, MDH1B, TPPP, PARP12, FKBP5,
YIPF2, HMGCL, MCRIP2, TRIM65, TAPBP, ATAD1, PDCD6IP, NSUN5, RNF41, RNF139, RNF19A, TBC1D22A, ADCY1, FRG1, VCPIP1, CEBPB, UGT1A8, VMP1, SPATA31G1, KIF21A, ABCA6, MMEL1, ZMYND12, OR10A5, LYPD5,
YDJC, KCTD21, MARCHF2, TICAM1, GRIA2, FECH, HERC4, CST5, LIPA, MANBA, PDCD10, RELCH, PHLDA2, PIGZ, PPCS, CPT1A, WASHC5, SLC22A5, CCR3, TSC22D4, TAPBPL, MIOX, CDK2AP2, AHR, SEC23B,
LOC100289495, NSD1, MARCHF6, PDHX, GNPNAT1, SHROOM1, C3, NXF5, TDRD7, OSBPL5, OR52A1, ZC2HC1C, RAB33B, LY6E, UBE2D1, SLC35A3, LPP-AS2, SIL1, QSOX1, RHBDF2, GDPD1, LOC100506470, ARK2N, KCTD18, PPP1R35,
CEP170B, PSMB8, F11R, GHITM, APBA1, TAFAZZIN, CBX7, B3GNT2, LYPD6B
